Ctenomys steinbachi: curated Gene Ontology annotations
Source: UniProt-GOA
Evidence codes: ISS sequence or structural similarity

mitochondrial inner membrane (cellular component, GO:0005743)
- MT-CYB (Cytochrome b): located in, ISS
